Organism: Homo sapiens
Source: miEAA, miRTarBase mature

microRNAs (1):
- hsa-let-7c-5p

microRNA set: HES5
